Organism: Homo sapiens
Source: CellMarker 2.0
Tissue: Breast
Condition: Triple-negative breast cancer

Marker genes (5):
- KRT5 (keratin 5): experiment (PMID 32790115)
- EPCAM (epithelial cell adhesion molecule): experiment (PMID 34381029)
- KRT14 (keratin 14): experiment (PMID 32790115)
- ACTA2 (actin alpha 2, smooth muscle): experiment (PMID 32790115)
- ESR1 (estrogen receptor 1): experiment (PMID 32790115)

Cell type: Epithelial cell, Breast, Triple-negative breast cancer
Cell Ontology: CL:0000066
Papers: Stromal cell diversity associated with immune evasion in human triple-negative breast cancer. The EMBO journal 2020 (PMID 32790115) | ICAM1 initiates CTC cluster formation and trans-endothelial migration in lung metastasis of breast cancer. Nature communications 2021 (PMID 34381029)
